Organism: Canis lupus familiaris
Source: Gene Ontology annotations
Aspect: biological process
Evidence codes: IEA electronic annotation; ISS sequence or structural similarity

Genes annotated directly (2):
- SRP54 (signal recognition particle 54): involved in, ISS
- PTF1A (pancreas associated transcription factor 1a): involved in, IEA

GO term: exocrine pancreas development
The process whose specific outcome is the progression of the exocrine pancreas over time, from its formation to the mature structure. The exocrine pancreas produces and store zymogens of digestive enzymes, such as chymotrypsinogen and trypsinogen in the acinar cells.
Identifier: GO:0031017
Parent terms: is a gland development; part of pancreas development; part of exocrine system development; part of digestive system development
